Organism: Homo sapiens
Source: Enrichr library Cancer Cell Line Encyclopedia
Set type: genes highly expressed in a cancer cell line relative to other lines
Resource: https://portals.broadinstitute.org/ccle/home

Genes (150):
- ABCG5 (ATP binding cassette subfamily G member 5)
- ACP5 (acid phosphatase 5, tartrate resistant)
- ADAMTS17 (ADAM metallopeptidase with thrombospondin type 1 motif 17)
- AKAP6 (A-kinase anchoring protein 6)
- ALX1 (ALX homeobox 1)
- ANGPT2 (angiopoietin 2)
- ANO3 (anoctamin 3)
- ANO4 (anoctamin 4)
- APCDD1 (APC down-regulated 1)
- APOLD1 (apolipoprotein L domain containing 1)
- ART3 (ADP-ribosyltransferase 3 (inactive))
- ASB11 (ankyrin repeat and SOCS box containing 11)
- ASB4 (ankyrin repeat and SOCS box containing 4)
- ATOX1 (antioxidant 1 copper chaperone)
- ATP4B (ATPase H+/K+ transporting subunit beta)
- ATP7A (ATPase copper transporting alpha)
- BAALC (BAALC binder of MAP3K1 and KLF4)
- C10orf90 (chromosome 10 open reading frame 90)
- C8orf48 (chromosome 8 open reading frame 48)
- CA5B (carbonic anhydrase 5B)
- CAPN3 (calpain 3)
- CCL18 (C-C motif chemokine ligand 18)
- CD36 (CD36 molecule (CD36 blood group))
- CERT1 (ceramide transporter 1)
- CHL1 (cell adhesion molecule L1 like)
- CHL1-AS2 (CHL1 antisense RNA 2)
- CLDN11 (claudin 11)
- COL6A6 (collagen type VI alpha 6 chain)
- CPN1 (carboxypeptidase N subunit 1)
- CTAG2 (cancer/testis antigen 2)
- CTSK (cathepsin K)
- DCT (dopachrome tautomerase)
- DIPK1C (divergent protein kinase domain 1C)
- DNAH6 (dynein axonemal heavy chain 6)
- DNAI3 (dynein axonemal intermediate chain 3)
- DSCR8 (Down syndrome critical region 8)
- DSTYK (dual serine/threonine and tyrosine protein kinase)
- DYDC2 (DPY30 domain containing 2)
- EDNRB (endothelin receptor type B)
- EGFEM1P (EGF like and EMI domain containing 1, pseudogene)
- ENTHD1 (ENTH domain containing 1)
- EPHA5 (EPH receptor A5)
- FGF14 (fibroblast growth factor 14)
- FGFBP2 (fibroblast growth factor binding protein 2)
- FGL2 (fibrinogen like 2)
- FLT1 (fms related receptor tyrosine kinase 1)
- FMN1 (formin 1)
- FMOD (fibromodulin)
- GAL3ST4 (galactose-3-O-sulfotransferase 4)
- GAPDHS (glyceraldehyde-3-phosphate dehydrogenase, spermatogenic)
- GAS7 (growth arrest specific 7)
- GCM2 (GCM transcription factor 2)
- GMPR (guanosine monophosphate reductase)
- GNG2 (G protein subunit gamma 2)
- GOLGA7B (golgin A7 family member B)
- GPAT4 (glycerol-3-phosphate acyltransferase 4)
- GPM6B (glycoprotein M6B)
- GPR143 (G protein-coupled receptor 143)
- H1-9P (H1.9 linker histone, pseudogene)
- HMG20B (high mobility group 20B)
- HTR2B (5-hydroxytryptamine receptor 2B)
- ICOS (inducible T cell costimulator)
- IDI2-AS1 (IDI2 antisense RNA 1)
- IGF1 (insulin like growth factor 1)
- IL17D (interleukin 17D)
- IL1RAPL1 (interleukin 1 receptor accessory protein like 1)
- ITIH5 (inter-alpha-trypsin inhibitor heavy chain 5)
- KCNA2 (potassium voltage-gated channel subfamily A member 2)
- KIAA1549L (KIAA1549 like)
- KIF17 (kinesin family member 17)
- LGI3 (leucine rich repeat LGI family member 3)
- LHFPL3 (LHFPL tetraspan subfamily member 3)
- LINC00189 (long independently transcribed non-coding RNA 189)
- LINC00470 (long independently transcribed non-coding RNA 470)
- LINC00518 (long independently transcribed non-coding RNA 518)
- LINC00520 (long independently transcribed non-coding RNA 520)
- LINC00589 (long independently transcribed non-coding RNA 589)
- LOC100127888
- LOC100505498 (uncharacterized LOC100505498)
- LOC100505592
- LOC283143
- LOC441601
- LOC91948
- LOXL3 (lysyl oxidase like 3)
- LRRK2 (leucine rich repeat kinase 2)
- LRRTM4 (leucine rich repeat transmembrane neuronal 4)
- LYST (lysosomal trafficking regulator)
- MAGEC1 (MAGE family member C1)
- MAGEC2 (MAGE family member C2)
- MAT1A (methionine adenosyltransferase 1A)
- MC1R (melanocortin 1 receptor)
- MCOLN3 (mucolipin TRP cation channel 3)
- MFSD12 (major facilitator superfamily domain containing 12)
- MIMS1 (mitochondrial inner membrane structural 1)
- MLANA (melan-A)
- MLEC (malectin)
- MMP8 (matrix metallopeptidase 8)
- MYO5A (myosin VA)
- MYOZ2 (myozenin 2)
- NELL1 (neural EGFL like 1)
- NME8 (NME/NM23 family member 8)
- NPTX1 (neuronal pentraxin 1)
- NTM (neurotrimin)
- PAX3 (paired box 3)
- PDK4 (pyruvate dehydrogenase kinase 4)
- PI15 (peptidase inhibitor 15)
- PKHD1 (PKHD1 ciliary IPT domain containing fibrocystin/polyductin)
- PLBD2 (phospholipase B domain containing 2)
- PLP1 (proteolipid protein 1)
- PLPPR4 (phospholipid phosphatase related 4)
- POU3F2 (POU class 3 homeobox 2)
- PPY (pancreatic polypeptide)
- PTPRZ1 (protein tyrosine phosphatase receptor type Z1)
- RASSF3 (Ras association domain family member 3)
- RCVRN (recoverin)
- RENBP (renin binding protein)
- ROPN1 (rhophilin associated tail protein 1)
- RTN4RL1 (reticulon 4 receptor like 1)
- S100B (S100 calcium binding protein B)
- SAMD4A (sterile alpha motif domain containing 4A)
- SFTPC (surfactant protein C)
- SGCD (sarcoglycan delta)
- SHC4 (SHC adaptor protein 4)
- SHISAL1 (shisa like 1)
- SHROOM4 (shroom family member 4)
- SLC16A6 (solute carrier family 16 member 6)
- SLC35F1 (solute carrier family 35 member F1)
- SLC45A2 (solute carrier family 45 member 2)
- SOX5 (SRY-box transcription factor 5)
- SPARCL1 (SPARC like 1)
- SPATS1 (spermatogenesis associated serine rich 1)
- SSH1 (slingshot protein phosphatase 1)
- ST8SIA1 (ST8 alpha-N-acetyl-neuraminide alpha-2,8-sialyltransferase 1)
- STXBP6 (syntaxin binding protein 6)
- STYX (serine/threonine/tyrosine interacting protein)
- SYCE1 (synaptonemal complex central element protein 1)
- TBC1D19 (TBC1 domain family member 19)
- TDRD3 (tudor domain containing 3)
- TDRD9 (tudor domain containing 9)
- TEX41 (testis expressed 41)
- TF (transferrin)
- TNFRSF14 (TNF receptor superfamily member 14)
- TRIM63 (tripartite motif containing 63)
- TRPM1 (transient receptor potential cation channel subfamily M member 1)
- TSPAN11 (tetraspanin 11)
- TYR (tyrosinase)
- TYRP1 (tyrosinase related protein 1)
- ZNF106 (zinc finger protein 106)
- ZNF280A (zinc finger protein 280A)
- ZNF295-AS1 (ZNF295 antisense RNA 1)

Set: COLO783 SKIN
